GO term: response to gamma radiation
Species: Caenorhabditis elegans
Database: Gene Ontology annotations
Description: Any process that results in a change in state or activity of a cell or an organism (in terms of movement, secretion, enzyme production, gene expression, etc.) as a result of a gamma radiation stimulus. Gamma radiation is a form of electromagnetic radiation (EMR) or light emission of a specific frequency produced from sub-atomic particle interaction, such as electron-positron annihilation and radioactive decay. Gamma rays are generally characterized as EMR having the highest frequency and energy, and also the shortest wavelength, within the electromagnetic radiation spectrum.
Identifier: GO:0010332
Parent terms: is a response to ionizing radiation
Child terms with annotated genes: cellular response to gamma radiation (1)
Aspect: biological process
Evidence codes: HEP high-throughput expression pattern; IEP expression pattern; IMP mutant phenotype

Genes annotated directly (10):
- tank-1 (Poly): involved in, IEP PMID:14706351
- parg-2 (Poly(ADP-ribose) glycohydrolase 2): involved in, IMP PMID:17188026
- clec-47 (C-type lectin domain-containing protein): involved in, IEP PMID:19104912
- parg-1 (Poly(ADP-ribose) glycohydrolase 1;poly(ADP-ribose) glycohydrolase): involved in, IMP PMID:17188026
- srlf-34 (SXP/RAL-2 family protein Ani s 5-like cation-binding domain-containing protein): involved in, IEP PMID:19104912
- irg-6 (CUB-like domain-containing protein): involved in, IEP PMID:19104912
- mul-1 (ShKT domain-containing protein): involved in, IEP PMID:19104912
- umps-1 (Orotidine 5'-phosphate decarboxylase): involved in, IMP PMID:24262006
- K08D8.5 (CUB-like domain-containing protein): involved in, HEP PMID:19104912
- cyp-14A5 (CYtochrome P450 family): involved in, IEP PMID:19104912

Further genes annotated to more specific terms (1):
- cpr-4 (Cathepsin B-like cysteine proteinase 4)
